Organism: Caenorhabditis elegans
Source: Gene Ontology annotations
Aspect: biological process
Evidence codes: IBA biological aspect of ancestor

Genes annotated directly (1):
- sul-1 (Putative extracellular sulfatase Sulf-1 homolog): involved in, IBA

GO term: positive regulation of vascular endothelial growth factor production
Any process that increases or activates the frequency, rate, or extent of production of vascular endothelial growth factor.
Identifier: GO:0010575
Parent terms: is a positive regulation of cytokine production; is a regulation of vascular endothelial growth factor production
Regulates: positively regulates vascular endothelial growth factor production
